Organism: Homo sapiens
Source: Harmonizome dataset GO Biological Process Annotations 2023
Set type: biological process
Association: gene-biological process associations from curated gene annotations
Measurement: association by literature curation

Genes (62):
BMPR2, BMP4, GDF7, GDF10, DDX5, ACVR2A, SMAD4, TGFB2, TGFB1, HIVEP1, MAPK3, USP9X, NODAL, LEFTY1, PDCD4, SMURF1, DLX5, GDF3, GDF9, BMPR1A, MEGF8, BMP10, BMP2, AMHR2, INHBE,
ACVR2B, USP9Y, SLC39A5, BMP7, RUNX2, SMAD6, ENG, BMP6, HFE, TGFB3, RGMA, GDF5, BMPR1B, GDF1, LEFTY2, NOG, RGMB, INHBB, SMAD9, INHBA, SCX, GDF2, ACVRL1, GDF6, TMEM100,
HJV, SMAD5, TGFBR3, PPARG, BMP3, SACK1G, INHBC, GARS1, BMP15, ACVR1, USP15, CHRD

Gene list: BMP signaling pathway
A series of molecular signals initiated by the binding of a member of the BMP (bone morphogenetic protein) family to a receptor on the surface of a target cell, and ending with regulation of a downstream cellular process, e.g. transcription. (Gene Ontology, GO_0030509)
Link: http://amigo.geneontology.org/amigo/term/GO_0030509
